autoimmune thyroiditis
Drosophila melanogaster, Alliance of Genome Resources disease annotations

An autoimmune disease of endocrine system that involves inflammation located in thyroid gland caused by the immune system reacting against its own tissues.

Identifier: DOID:7188
Synonyms: lymphocytic thyroiditis; lymphomatous thyroiditis
Parent terms: is a autoimmune disease of endocrine system; is a thyroiditis
Evidence codes: IEA electronic annotation

Associated genes (12):
- Cat (Catalase): marker via orthology, IEA based on CAT (Hsa)
- CatB (Catalase B): marker via orthology, IEA based on CAT (Hsa)
- grn (grain): marker via orthology, IEA based on Gata3 (Rno)
- Hsp60A (Heat shock protein 60A): marker via orthology, IEA based on HSPD1 (Hsa)
- Hsp60B (Heat shock protein 60B): marker via orthology, IEA based on HSPD1 (Hsa)
- Hsp60C (Heat shock protein 60C): marker via orthology, IEA based on HSPD1 (Hsa)
- Hsp60D (Heat shock protein 60D): marker via orthology, IEA based on HSPD1 (Hsa)
- Lgr1 (Leucine-rich repeat-containing G protein-coupled receptor 1): implicated via orthology, IEA based on TSHR (Hsa)
- mgl (Megalin): implicated via orthology, IEA based on LRP2 (Hsa)
- Prosbeta1 (Proteasome beta1 subunit): implicated via orthology, IEA based on PSMB9 (Hsa)
- stumps (stumps): implicated via orthology, IEA based on BANK1 (Hsa)
- Toll-9 (Toll-9): marker via orthology, IEA based on TLR3 (Hsa)
